Drug targets in DrugBank (Homo sapiens), target genes, then the drug

CCR2, CCR5: BMS-813160
CCR2: CCX915
CCR2, CCR5: Cenicriviroc
CCR2: INCB3284
CCR2: Ilacirnon
CCR2: MK-0812
CCR2: Plozalizumab
CCR4: FLX475
CCR4: Mogamulizumab
CCR5: Aplaviroc
CCR5: CCR5 mAb
CCR5: INCB-9471
CCR5: Leronlimab
CCR5: Maraviroc
CCR5: PF-232798
CCR5: Vicriviroc
CCR9: Vercirnon
CD14: Atibuclimab
CD163, MAEA: Tetrachlorodecaoxide
CD19: Axicabtagene ciloleucel
CD19, CD3D: Blinatumomab
CD19: Brexucabtagene autoleucel
CD19: Coltuximab ravtansine
CD19, TUBB, EGFR: Depatuxizumab mafodotin
CD19: Inebilizumab
CD19: Lisocabtagene maraleucel
CD19: Loncastuximab tesirine
CD19: Tafasitamab
CD19: Tisagenlecleucel
CD1D: cis-tetracosenoyl sulfatide
CD2: Siplizumab
CD22: Epratuzumab
CD22: Inotuzumab ozogamicin
CD22, EEF2: Moxetumomab pasudotox
CD274: AUNP-12
CD274: Avelumab
CD274: CA-170
CD274: Cosibelimab
CD274: Envafolimab
CD274: anti-OX40 antibody BMS 986178
